GO0000780 condensed nuclear chromosome centromeric region
Mus musculus, miEAA, miRWalk GO mature

microRNAs (5):
mmu-miR-136-5p, mmu-miR-204-5p, mmu-miR-19b-3p, mmu-miR-541-5p, mmu-miR-301b-3p
